Organism: Homo sapiens
Source: miEAA, miRBase Seed family mature

microRNAs (1):
hsa-miR-6748-3p

microRNA set: CCUGUCC
